Organism: Homo sapiens
Source: Harmonizome dataset TargetScan Predicted Nonconserved microRNA Targets
Set type: microRNA
Association: target gene-microRNA associations predicted using nonconserved miRNA seed sequences
Measurement: association by computational motif search

Genes (461):
ACSM3 TGIF2LY TGIF2LX PKIB FAM91A1 HNMT PDE6B LILRA2 TIMM17A MAP1LC3C AGL IQCJ COL6A5 DNAJC24 PTGDR DDX39B KRTAP4-3 CAND1 TTC1 ZFP14 IL19 UBE2C MRPL15 ZNF20 IDS
GPX8 SRP72 CFAP210 TMOD2 SRPRB ZNF830 IRAK3 CNPY2 MOCS2 ADGRE2 NMRK1 SCAMP1 CDCA8 SCP2 GOT1 TTC21B NAALAD2 GOPC NWD1 SLC1A4 DENND2C ANKHD1-EIF4EBP3 SMIM15 ATP6V1D WIF1
NBEAL1 EIF4EBP3 NAP1L2 ATP6AP2 ITFG2 FRAS1 GXYLT1 KLHL9 LAMP2 PLEKHG3 GDI1 ASIC1 C21orf91 BCAS2 RUFY2 MPP4 CRAMP1 LUZP1 RNF115 ZNF670 YIPF1 BRD9 RBM33 ULK4 ADAM9
METTL14 AP4M1 WDR54 C1QTNF7 KCNB1 IFNAR1 ITIH5 FAM228A FMNL3 TRIAP1 SOCS5 RGS1 RFPL4B CYTH3 WIPF1 CALCR DSTN POSTN MBTPS2 MAP10 JADE1 AGPS GSTM3 ZNF551 AK4
GID8 SNX25 LPGAT1 RBL1 SULF2 ACTR5 SLC25A53 CENPA PIK3C2B CCDC191 MCM6 RAP2A TMTC1 SCN9A KLHL26 LDAF1 RNF144A NGRN HNF4G CRY1 POLR1B VPS13A SPATA9 ZNF493 LRRC10
PKIA ODF2L AHRR GTF3C4 ABL1 ZNF146 CCDC172 TMEM254 MEIS2 MKRN2OS MRPL2 DOK5 DDX4 PNPLA4 OTUB1 STK17B IFT57 NAPB ARPC5L TSPAN7 PDLIM7 RFC5 STAG2 KIF7 FANCF
OLA1 OTULINL EDNRA TRAF2 ACER2 ATR KATNAL1 PATE4 RINL FDXACB1 G2E3 TMBIM1 PWWP3B ZNF280B TBX18 NSUN6 TASP1 APH1B FBXW2 TPRG1 DDC ZRANB3 ZNF26 DPH6 FOXQ1
SERINC5 IFNA1 MRPS17 PHF20L1 PRKCI ZNF772 PAQR9 UNC13B ERLIN2 NUDT11 GOLGB1 LINC02693 CEACAM6 SRP19 CCNJ SPIRE1 VPS13C DNAH12 AIFM2 ATP8A1 DIP2A ATF2 AQP4 COL21A1 LCP1
MMRN1 MASP1 PIP BUD13 KDM5D TTC39C FAM110C TMED3 PPBP GOLGA1 THAP6 PLCL1 SARAF SLC38A9 CACUL1 NEURL1B CTLA4 PCYOX1L AP3M1 TULP4 IKBIP IFRD2 UNC50 RELCH SEMA3C
CDC5L XRCC5 USP6 DHX9 BNC1 ZKSCAN7 CHRM5 ASB3 NR3C1 ENTPD4 DKK1 GJB2 FBXO40 PIP4K2A MS4A14 TMEM70 ISCU NPY2R HMGN3 HSF2 NR4A3 MAP2K6 RHOBTB3 HOXD10 PPP6R3
HECA SLC27A1 LOXL2 MARK3 KANSL2 DIDO1 SNX27 SMIM14 ADGRF2P CNGA2 HSDL2 ABCD3 SYNJ2 PPP2R5C MYADM BICD1 HS2ST1 AFF1 JRK MVB12B TOP3A ANAPC16 TM4SF18 DNER DIAPH2
C1orf52 GRHL2 MAGEL2 COL23A1 NHLRC2 NUDT4 ARSA GON4L KYNU SPIN1 CMPK2 GRB10 ROBO2 SERPINB11 LAD1 ANXA8L1 ANXA8 SAR1A METTL8 SLCO4A1 ZNF460 RETREG3 C20orf96 GPNMB DCLK1
ANGPTL1 LANCL2 CTAGE1 TCP11L2 BRCC3 PRKD3 MBD1 RABGEF1 SNX13 CTBP2 USP14 LILRA4 SLC35E1 MYRF HTR1F ZNF816 FBXO45 CTNNA1 MYL12A SH3GLB1 IREB2 EIF5A2 CCN3 MARCKS EFHC1
RCCD1 MED13 SLC24A1 TCFL5 TMEM245 AMPD3 RAD1 NMNAT2 ZSWIM7 ERICH3 FXYD6 SLC7A6 BLTP3A FKBP1A IQGAP3 SBDS MDN1 CTSD STOM CASR RPH3AL APRG1 MSANTD4 MIA2 PLCB1
EXTL2 AHNAK2 POFUT1 ESYT2 PDCL SETD9 SRSF1 IQCK ZMAT3 LYRM2 RAB1A TH LMBR1 SEC14L3 WRAP73 KIAA2013 RNF207 ZNF75A LCOR BAG1 GTPBP3 ZCCHC8 ANO1 PPP2R2A UNC80
USP47 PRKAA2 SFT2D3 WDR33 RASAL1 HGSNAT CCDC34 GMNC VGLL2 MAST4 NDRG3 SLC19A4P FXYD5 BEND7 PCDHB10 TLE6 BCL2L14 CA8 SETD3 ACOXL RBBP5 ARF3 H2BC12 RBPMS2 TVP23B
ABCA5 HEY1 FGF19 MYB KRTAP7-1 ORMDL1 PLEKHB2 BAG4 M1AP PPP1R17 TLR8 DGKG THAP5 RHOA ZAP70 HTR4 DACH1 SON SEC31B PDCD1 DAB2 NEUROD4 CXCL11 TRIM49D2 ZNF519
SUMF2 ENTR1 SEPTIN10 OLIG3 IER3IP1 ASAP1 OLR1 USP1 NHLH2 ZIM2 PABIR2 CLIP1 EIF5 EFEMP1 MAP2K1 RUVBL1 CASD1 CDADC1 IL24 ATL3 CPNE3 GRIN2B REEP3 CORO6 GCFC2
UBE2G2 GMFB KDELR2 SMIM13 SYNGR1 STX7 PHKB CDCA7 AGMAT STOX2 AFG3L2

Gene list: hsa-miR-140-3p
Link: http://www.targetscan.org/cgi-bin/targetscan/vert_70/targetscan.cgi?mirg=hsa-miR-140-3p
